Organism: Candida albicans SC5314
Source: Candida Genome Database phenotype annotations

Genes whose perturbation gives this phenotype (2):
- AQY1 (Aqy1p): null, homozygous diploid, classical genetics, liquid YPD medium PMID:11746601
- ZSF1 (Zsf1p): null, homozygous diploid, classical genetics PMID:25524641

Phenotype: flocculation: normal
Adhesion and aggregation of cells in liquid culture to produce clumps of cells.
